Organism: Homo sapiens
Source: CellMarker 2.0
Tissue: Brain
Condition: normal

Marker genes (1):
- TNFRSF8 (TNF receptor superfamily member 8): reported as CD30; experiment (PMID 12396479)

Cell type: T helper2 (Th2) cell, Brain
Cell Ontology: CL:0000546
Papers: Interleukin-18 and CD30 serum levels in patients with moderate-severe depression. Mediators of inflammation 2002 (PMID 12396479)
